Organism: Homo sapiens
Source: ChEA3 tissue library, adipose
Content: genes co-expressed with the factor in samples of this tissue

Co-expressed genes (300):
ZMAT1 CARD8 PCMTD1 TTC14 ZNF224 ABCA5 AGO4 EZH1 DMTF1 ATG14 TBC1D15 NR1D2 FBXO3 ZDHHC17 NR2C1 ERCC5 LUC7L2 REV1 CEP57 NHLRC3 CREBZF DDHD2 ZNF84 DDX17 POLI
PKN2 PCMTD2 PPM1A EFCAB14 ANAPC4 MFSD8 ZNF33A FNBP4 PNISR OGA USPL1 ETNK1 N4BP2L2 CCNT2 GSAP CCDC82 RCOR3 PPP4R1L MBTD1 RBM26 TRIM33 PTGR3 RNF38 PHF10 SF3B1
SENP6 CD46 RP11-488L18.4 TIA1 RNF146 THOC1 ABLIM1 PRP4K DCUN1D4 LPAR6 MARF1 SH3BGRL2 KLHL3 FOXJ3 IKZF5 STX7 ARGLU1 ZNF655 RGPD6 NEK3 SLC25A27 N4BP2L1 TMEM168 DENND11 SMAD4
WSB1 CEP120 SELENOP MYO6 SENP7 DPY19L2 OGT BNIP2 SPARCL1 ZNF662 ANKRD29 SRSF11 YTHDC1 CASD1 ADGRL4 HBP1 GNAQ HNRNPH1 FCHO2 ZNF449 RNPC3 KAT2B CDS2 FOXN2 THUMPD1
ZDHHC21 ARPP19 ALG10B CLK1 HECA AGTPBP1 TENT2 TARBP1 PTBP2 ITGA1 CNTNAP3B ZNF204P PLEKHF2 ZBTB14 MTURN GPBP1 LUC7L3 MYCT1 ZNF540 PLSCR4 CSDE1 DSC2 RMND5A GATAD1 ARID4A
GIMAP2 PAN3 GIMAP6 RRN3P1 EIF4E3 ANKRD10 ZNF680 CREBRF ZNF441 SEPSECS ZNF83 ZNF700 GOLGA8N CEP68 ZNF24 MGAT4A FAM107B ZC3H11A ZBTB44 RNF180 DSG2 KMT5B KDM7A TRMT13 ANGEL2
WAC CRBN RASA2 RIMKLB AFDN CREBL2 NKTR SERINC1 MYSM1 ADGRF5 SLC35A3 NOVA1 LRCH1 ZNF736 AFTPH PALMD EPB41L2 SLTM KLF8 ARHGAP25 ZRANB2 MTF2 GPR160 CNOT6L CCDC170
CARF TXNIP ITSN2 TUBE1 PECAM1 SRSF5 CRYZL1 TRAPPC6B ZNF514 RSRC2 RNF19A DGKE GOLGA8J ZMYM6 ENPP4 PPWD1 CCDC50 TCF4 NOSTRIN FHIP2A COL25A1 ZMYND11 ATF2 RASSF3 STAT5B
KLF11 LMBRD1 LRATD2 PHF11 DPY19L2P1 GHR TSPAN12 SGK3 MASP2 KDM3A SKAP2 PPP3R1 UACA CEPT1 FBXL3 ECM2 OXR1 ZNF160 CCDC14 ZNF326 PIK3CB PPP2R5C ZNF577 GPCPD1 CADM2
ZNF25 ATP8A1 ALG13 CCDC66 LRRCC1 THAP12 TAF9B LVRN GIMAP7 CEP95 PHKB MDFIC ADAM22 DPP8 WDR11 KRIT1 UBA2 RBL2 PAXBP1 DYNC1LI2 MEOX2 WWP1 CPSF6 LRRC8C VPS4B
FGL2 CCDC39 CD164 LPGAT1 PRKAR1A KLHL24 GPRASP1 ST6GAL1 PPP4R3B WHAMMP2 PRKCH KLF3 PLEKHH2 KLHDC10 EMCN RP11-632K20.7 METTL14 CEP126 HYCC2 PAFAH1B1 ATOSA SLAIN2 MIS18BP1 RFX3 TENM1
HP1BP3 TAPT1 PPP1R21 CEP162 PELI2 CALCOCO2 FIGN SESTD1 SLU7 TP53INP1 CYP4X1 ABCA11P IRAK4 RABL3 CPNE8 AMY2B PER3 SH3YL1 KBTBD2 TAB2 CPED1 LRRC70 CALM1 CAT FYRD1

Transcription factor: GPBP1L1 (GC-rich promoter binding protein 1 like 1)
